GO term: cellular heat acclimation
Species: Sus scrofa
Database: Gene Ontology annotations
Description: Any process that increases heat tolerance of a cell in response to high temperatures.
Identifier: GO:0070370
Synonyms: cellular thermotolerance
Parent terms: is a heat acclimation; is a cellular response to heat
Aspect: biological process
Evidence codes: IBA biological aspect of ancestor; IEA electronic annotation

Genes annotated directly (3):
- HSBP1 (heat shock factor binding protein 1): involved in, IBA
- RBBP7 (RB binding protein 7, chromatin remodeling factor): involved in, IEA
- HSBP1L1 (heat shock factor binding protein 1 like 1): involved in, IBA
